Organism: Homo sapiens
Source: miEAA, miRWalk GO mature

microRNAs (84):
- hsa-let-7b-5p
- hsa-let-7e-5p
- hsa-let-7g-5p
- hsa-miR-100-5p
- hsa-miR-101-3p
- hsa-miR-103a-3p
- hsa-miR-106a-5p
- hsa-miR-106b-5p
- hsa-miR-107
- hsa-miR-124-3p
- hsa-miR-125a-5p
- hsa-miR-126-3p
- hsa-miR-128-3p
- hsa-miR-133a-3p
- hsa-miR-134-5p
- hsa-miR-140-5p
- hsa-miR-141-3p
- hsa-miR-145-5p
- hsa-miR-147a
- hsa-miR-148a-3p
- hsa-miR-148b-3p
- hsa-miR-150-5p
- hsa-miR-155-5p
- hsa-miR-15a-5p
- hsa-miR-15b-5p
- hsa-miR-16-5p
- hsa-miR-17-5p
- hsa-miR-181a-5p
- hsa-miR-181d-5p
- hsa-miR-186-5p
- hsa-miR-18a-3p
- hsa-miR-192-5p
- hsa-miR-193b-3p
- hsa-miR-195-5p
- hsa-miR-200b-3p
- hsa-miR-200c-3p
- hsa-miR-205-5p
- hsa-miR-20a-5p
- hsa-miR-20b-5p
- hsa-miR-21-5p
- hsa-miR-215-5p
- hsa-miR-22-3p
- hsa-miR-221-3p
- hsa-miR-222-3p
- hsa-miR-24-3p
- hsa-miR-26b-5p
- hsa-miR-296-3p
- hsa-miR-296-5p
- hsa-miR-29b-3p
- hsa-miR-29c-3p
- hsa-miR-302d-3p
- hsa-miR-31-5p
- hsa-miR-32-5p
- hsa-miR-320a-3p
- hsa-miR-328-3p
- hsa-miR-330-3p
- hsa-miR-335-5p
- hsa-miR-33a-5p
- hsa-miR-34a-5p
- hsa-miR-34b-3p
- hsa-miR-34b-5p
- hsa-miR-361-5p
- hsa-miR-372-3p
- hsa-miR-373-3p
- hsa-miR-374a-5p
- hsa-miR-378a-3p
- hsa-miR-383-5p
- hsa-miR-424-5p
- hsa-miR-451a
- hsa-miR-503-5p
- hsa-miR-504-5p
- hsa-miR-520g-3p
- hsa-miR-520h
- hsa-miR-615-3p
- hsa-miR-652-3p
- hsa-miR-744-5p
- hsa-miR-766-3p
- hsa-miR-769-5p
- hsa-miR-877-3p
- hsa-miR-9-5p
- hsa-miR-92a-3p
- hsa-miR-93-3p
- hsa-miR-93-5p
- hsa-miR-98-5p

microRNA set: GO0050918 positive chemotaxis
